Gene list: TG(20:5(5Z,8Z,11Z,14Z,17Z)/20:1(11Z)/22:6(4Z,7Z,10Z,13Z,16Z,19Z))
Species: Homo sapiens
Database: Harmonizome dataset HMDB Metabolites of Enzymes
Link: http://www.hmdb.ca/metabolites/HMDB55731
Set type: metabolite
Association: protein-metabolite associations by manual literature curation
Measurement: association by literature curation

Genes (34):
- CETP (cholesteryl ester transfer protein)
- APOA5 (apolipoprotein A5)
- APOC3 (apolipoprotein C3)
- MOGAT1 (monoacylglycerol O-acyltransferase 1)
- DGAT1 (diacylglycerol O-acyltransferase 1)
- CD36 (CD36 molecule (CD36 blood group))
- PNPLA3 (patatin like domain 3, 1-acylglycerol-3-phosphate O-acyltransferase)
- APOE (apolipoprotein E)
- MOGAT2 (monoacylglycerol O-acyltransferase 2)
- CPT1B (carnitine palmitoyltransferase 1B)
- MTTP (microsomal triglyceride transfer protein)
- APOB (apolipoprotein B)
- LIPA (lipase A, lysosomal acid type)
- MGLL (monoglyceride lipase)
- LPL (lipoprotein lipase)
- DGAT2 (diacylglycerol O-acyltransferase 2)
- LIPC (lipase C, hepatic type)
- LIPF (lipase F, gastric type)
- PNPLA4 (patatin like domain 4, phospholipase and triacylglycerol lipase)
- LIPG (lipase G, endothelial type)
- CPT1A (carnitine palmitoyltransferase 1A)
- PNLIPRP1 (pancreatic lipase related protein 1)
- LIPE (lipase E, hormone sensitive type)
- CES1 (carboxylesterase 1)
- CPT2 (carnitine palmitoyltransferase 2)
- PLB1 (phospholipase B1)
- SLC27A1 (solute carrier family 27 member 1)
- PNLIPRP2 (pancreatic lipase related protein 2 (gene/pseudogene))
- CEL (carboxyl ester lipase)
- APOA4 (apolipoprotein A4)
- P4HB (prolyl 4-hydroxylase subunit beta)
- APOA1 (apolipoprotein A1)
- MOGAT3 (monoacylglycerol O-acyltransferase 3)
- PNLIP (pancreatic lipase)
